# equilibrioception

Organism: Macaca mulatta
Source: Gene Ontology annotations
Aspect: biological process
Evidence codes: IBA biological aspect of ancestor; IEA electronic annotation

The series of events required for an organism to receive an orientational stimulus, convert it to a molecular signal, and recognize and characterize the signal. Equilibrioception refers to a combination of processes by which an organism can perceive its orientation with respect to gravity. In animals, stimuli come from labyrinth system of the inner ears, monitoring the direction of motion; visual stimuli, with information on orientation and motion; pressure receptors, which tell the organism which body surfaces are in contact with the ground; and proprioceptive cues, which report which parts of the body are in motion.

Genes annotated directly (1):
- CLRN1 (clarin 1): involved in, IBA; IEA

Genes annotated directly: involved in, IEA (5):
CDH23, MYO7A, PCDH15, USH1C, USH1G

Identifier: GO:0050957
Synonyms: sensory perception of orientation with respect to gravity
Parent terms: is a sensory perception; part of neuromuscular process controlling balance
